Set: LINC00596
Species: Homo sapiens
Database: Enrichr library lncHUB lncRNA Co-Expression
Set type: genes whose expression correlates most with the named gene across public RNA-seq samples
Resource: https://amp.pharm.mssm.edu/lnchub/

Genes (100):
- SPDYE5 (speedy/RINGO cell cycle regulator family member E5)
- UBN2 (ubinuclein 2)
- NCR3LG1 (natural killer cell cytotoxicity receptor 3 ligand 1)
- ANKRD36B (ankyrin repeat domain 36B)
- EBLN2 (endogenous Bornavirus like nucleoprotein 2)
- KIAA0825 (KIAA0825)
- ARID2 (AT-rich interaction domain 2)
- ZNF81 (zinc finger protein 81)
- H2BC14 (H2B clustered histone 14)
- ALMS1 (ALMS1 centrosome and basal body associated protein)
- RALGAPA1 (Ral GTPase activating protein catalytic subunit alpha 1)
- PBOV1 (prostate and breast cancer overexpressed 1)
- KIAA1958 (KIAA1958)
- GCNT7 (glucosaminyl (N-acetyl) transferase family member 7)
- BAZ2B (bromodomain adjacent to zinc finger domain 2B)
- ANKRD61 (ankyrin repeat domain 61)
- TNRC6B (trinucleotide repeat containing adaptor 6B)
- PRAMEF17 (PRAME family member 17)
- TAS2R3 (taste 2 receptor member 3)
- KCNRG (potassium channel regulator)
- TAS2R13 (taste 2 receptor member 13)
- ZBED6 (zinc finger BED-type containing 6)
- CCDC7 (coiled-coil domain containing 7)
- KMT2C (lysine methyltransferase 2C)
- SPICE1 (spindle and centriole associated protein 1)
- DNAH14 (dynein axonemal heavy chain 14)
- KL (klotho)
- ZNF124 (zinc finger protein 124)
- TYW5 (tRNA-yW synthesizing protein 5)
- ACTR3C (actin related protein 3C)
- BLTP1 (bridge-like lipid transfer protein family member 1)
- ZNF91 (zinc finger protein 91)
- SFXN2 (sideroflexin 2)
- USP45 (ubiquitin specific peptidase 45)
- ANKAR (ankyrin and armadillo repeat containing)
- SLC60A2 (solute carrier family 60 member 2)
- ZNF407 (zinc finger protein 407)
- LCOR (ligand dependent nuclear receptor corepressor)
- ULK4 (unc-51 like kinase 4)
- ZNF852 (zinc finger protein 852)
- INO80D (INO80 complex subunit D)
- CDKL1 (cyclin dependent kinase like 1)
- CDK15 (cyclin dependent kinase 15)
- PRSS48 (serine protease 48)
- ADAM20 (ADAM metallopeptidase domain 20)
- TAS2R30 (taste 2 receptor member 30)
- SLC7A7 (solute carrier family 7 member 7)
- NOTCH2NLA (notch 2 N-terminal like A)
- TAS2R46 (taste 2 receptor member 46)
- TAS2R19 (taste 2 receptor member 19)
- ZNF506 (zinc finger protein 506)
- PRSS38 (serine protease 38)
- TSSK4 (testis specific serine kinase 4)
- ATXN2 (ataxin 2)
- ANKRD6 (ankyrin repeat domain 6)
- NXF5 (nuclear RNA export factor 5)
- SPDYE16 (speedy/RINGO cell cycle regulator family member E16)
- ZNF717 (zinc finger protein 717)
- ZNF236 (zinc finger protein 236)
- C11orf65 (chromosome 11 open reading frame 65)
- INTS6 (integrator complex subunit 6)
- WDPCP (WD repeat containing planar cell polarity effector)
- POU5F2 (POU domain class 5, transcription factor 2)
- ANKRD36 (ankyrin repeat domain 36)
- GDAP2 (ganglioside induced differentiation associated protein 2)
- ZBTB44 (zinc finger and BTB domain containing 44)
- TRIM13 (tripartite motif containing 13)
- GPR18 (G protein-coupled receptor 18)
- IRAK1BP1 (interleukin 1 receptor associated kinase 1 binding protein 1)
- ZNF805 (zinc finger protein 805)
- SPDYE2 (speedy/RINGO cell cycle regulator family member E2)
- BIRC6 (baculoviral IAP repeat containing 6)
- ZNF460 (zinc finger protein 460)
- BAAT (bile acid-CoA:amino acid N-acyltransferase)
- ZNF891 (zinc finger protein 891)
- ARL13B (ARF like GTPase 13B)
- ELOA3P (elongin A3, pseudogene)
- VPS13B (vacuolar protein sorting 13 homolog B)
- SHPRH (SNF2 histone linker PHD RING helicase)
- PATJ (PATJ crumbs cell polarity complex component)
- OCLM
- ZNF619 (zinc finger protein 619)
- SPATA12 (spermatogenesis associated 12)
- RC3H1 (ring finger and CCCH-type domains 1)
- ZNF33A (zinc finger protein 33A)
- TAS2R31 (taste 2 receptor member 31)
- PHC3 (polyhomeotic homolog 3)
- SPDYE2B (speedy/RINGO cell cycle regulator family member E2B)
- SPDYE1 (speedy/RINGO cell cycle regulator family member E1)
- TAS2R50 (taste 2 receptor member 50)
- USF3 (upstream transcription factor family member 3)
- MBD5 (methyl-CpG binding domain protein 5)
- RBM12B (RNA binding motif protein 12B)
- GPR52 (G protein-coupled receptor 52)
- ZC3H6 (zinc finger CCCH-type containing 6)
- KIAA1328 (KIAA1328)
- FMO1 (flavin containing dimethylaniline monoxygenase 1)
- TRPM7 (transient receptor potential cation channel subfamily M member 7)
- ZNF782 (zinc finger protein 782)
- PCBD2 (pterin-4 alpha-carbinolamine dehydratase 2)
